Organism: Homo sapiens
Source: Gene Ontology annotations
Aspect: molecular function
Evidence codes: IBA biological aspect of ancestor; IDA direct assay; IEA electronic annotation; IPI physical interaction; ISS sequence or structural similarity

Genes annotated directly (34):
- GABARAP (GABA type A receptor-associated protein): enables, IDA PMID:9892355
- DLEC1 (DLEC1 cilia and flagella associated protein): enables, IDA PMID:33144677
- SMC3 (structural maintenance of chromosomes 3): enables, IDA (part of mitotic spindle assembly) PMID:11590136
- MAP1S (microtubule associated protein 1S): enables, IDA PMID:12762840
- TAOK1 (TAO kinase 1): enables, IDA PMID:12639963
- BCAS3 (BCAS3 microtubule associated cell migration factor): enables, IDA PMID:22300583
- TBCD (tubulin folding cofactor D): enables, IDA PMID:10831612; IEA; IBA
- EML4 (EMAP like 4): enables, IDA PMID:31409757
- RACGAP1 (Rac GTPase activating protein 1): enables, IDA PMID:11085985
- FGF13 (fibroblast growth factor 13): enables, ISS; IEA
- PDCD5 (programmed cell death 5): enables, IPI with TUBB PMID:24375412
- GJB6 (gap junction protein beta 6): enables, IDA PMID:19285977
- ARL8A (ARF like GTPase 8A): enables, ISS PMID:15331635
- DNAI7 (dynein axonemal intermediate chain 7): enables, ISS; IBA
- VAPB (VAMP associated protein B and C): enables, IDA PMID:17540579
- CIMAP3 (ciliary microtubule associated protein 3): enables, IDA PMID:20643351; IEA
- PEX14 (peroxisomal biogenesis factor 14): enables, IPI with UniProtKB:Q767L7 PMID:21525035
- ARL8B (ARF like GTPase 8B): enables, IDA PMID:15331635
- BBS4 (Bardet-Biedl syndrome 4): enables, IDA PMID:17574030
- TRPV4 (transient receptor potential cation channel subfamily V member 4): enables, ISS; IEA
- CDK5R1 (cyclin dependent kinase 5 regulatory subunit 1): enables, ISS (occurs in brain)
- LRPPRC (leucine rich pentatricopeptide repeat containing): enables, IDA PMID:12762840
- APPL1 (adaptor protein, phosphotyrosine interacting with PH domain and leucine zipper 1): enables, IDA PMID:26583432
- EMD (emerin): enables, IDA PMID:17785515; IBA
- SPAST (spastin): enables, IPI with UniProtKB:Q9ERD7 PMID:17389232; IDA PMID:26875866
- PACRG (parkin coregulated): enables, IDA PMID:14532270
- CCT5 (chaperonin containing TCP1 subunit 5): enables, IPI with TUBB PMID:24375412
- B4GALT1 (beta-1,4-galactosyltransferase 1): enables, IPI with UniProtKB:P69893 PMID:7744867
- IFT74 (intraflagellar transport 74): enables, IDA PMID:23990561; IEA; IBA
- HTT (huntingtin): enables, IDA PMID:11870213
- TTLL7 (tubulin tyrosine ligase like 7): enables, IDA PMID:25959773
- GABARAPL2 (GABA type A receptor associated protein like 2): enables, ISS
- UXT (ubiquitously expressed prefoldin like chaperone): enables, IDA PMID:12762840
- GABARAPL1 (GABA type A receptor associated protein like 1): enables, ISS

Genes annotated directly: enables, IEA (10):
- ADNP (activity dependent neuroprotector homeobox)
- GJA1 (gap junction protein alpha 1)
- HDAC6 (histone deacetylase 6)
- NDEL1 (nudE neurodevelopment protein 1 like 1)
- RANBP10 (RAN binding protein 10)
- RGS2 (regulator of G protein signaling 2)
- SLC6A2 (solute carrier family 6 member 2)
- SNCA (synuclein alpha)
- SYT11 (synaptotagmin 11)
- TBCA (tubulin folding cofactor A)

Shown not to apply (1):
- CDK5R1 : enables, ISS

GO term: beta-tubulin binding
Binding to the microtubule constituent protein beta-tubulin.
Identifier: GO:0048487
Synonyms: beta tubulin binding
Parent terms: is a tubulin binding
